Organism: Candidozyma auris
Source: Gene Ontology annotations
Aspect: molecular function
Evidence codes: IEA electronic annotation

Genes annotated directly (2):
- B9J08_003838: enables, IEA
- CJI97_003911: enables, IEA

GO term: N-acetylglucosamine-6-phosphate deacetylase activity
Catalysis of the reaction: H2O + N-acetyl-D-glucosamine 6-phosphate = acetate + D-glucosamine 6-phosphate.
Identifier: GO:0008448
Parent terms: is a hydrolase activity, acting on carbon-nitrogen (but not peptide) bonds, in linear amides; is a deacetylase activity
